GO term: response to sodium phosphate
Species: Gallus gallus
Database: Gene Ontology annotations
Description: Any process that results in a change in state or activity of a cell or an organism (in terms of movement, secretion, enzyme production, gene expression, etc.) as a result of a sodium phosphate stimulus.
Identifier: GO:1904383
Parent terms: is a response to salt
Aspect: biological process
Evidence codes: IEA electronic annotation

Genes annotated directly: involved in, IEA (4):
ALPL, ANKH, FGF23, EDNRB
